# nitroglycerin

Organism: Homo sapiens
Source: DSigDB
Evidence: Therapeutic Target Database

Inhibitor (3):
ITPR2 ITPR1 ITPR3

Activator (1):
EGFR

Drug s (1):
- EGFR (epidermal growth factor receptor)
